Relations of Homo sapiens ICAM3 in curated interaction databases, through Pathway Commons

ICAM3 interacts with ACTB (BioGRID) [PMID 23463506]; APP (BioGRID) [PMID 21832049]; BRICD5 (IntAct/BioGRID) [PMID 32296183]; CD209 (HPRD) [PMID 10721994]; CLDN19 (IntAct/BioGRID) [PMID 32296183]; CLDN4 (IntAct/BioGRID) [PMID 32296183]; CLEC4M (HPRD) [PMID 11257134]; DDX39A (BioGRID) [PMID 32393512]; EDDM3B (IntAct/BioGRID) [PMID 32296183]; EZR (BioGRID/HPRD) [PMID 9705328, 11784723]; FUT8 (IntAct/BioGRID) [PMID 28514442]; ITGAD (BioGRID/HPRD) [PMID 8777714]; ITGAL (BIND/IntAct/HPRD) [PMID 11353828, 15728350]; ITGB2 (HPRD) [PMID 11353828]; MSN (BioGRID/HPRD) [PMID 9298994, 11784723, 23463506]; NINJ2 (IntAct/BioGRID) [PMID 32296183]; PRKCQ (HPRD) [PMID 9268366]; RIGI (BioGRID) [PMID 32513696]; SEC22A (IntAct/BioGRID) [PMID 32296183]; SFTPC (IntAct/BioGRID) [PMID 32296183]; SMCO4 (IntAct/BioGRID) [PMID 32296183]; SMIM1 (IntAct/BioGRID) [PMID 32296183]; TMEM192 (IntAct/BioGRID) [PMID 28514442, 33961781]; TSPO (IntAct/BioGRID) [PMID 32296183]; USP11 (BioGRID) [PMID 36490346].
ICAM3 interacts with ZBTB16 (IntAct/HPRD) [PMID 16169070]; ZNF431 (IntAct/BioGRID) [PMID 28514442, 33961781].